# colon cancer

Organism: Homo sapiens
Source: Rat Genome Database disease ontology annotations
Further genes annotated only to more specific terms: 3137
Evidence codes: HEP high-throughput expression pattern; IAGP association of genotype and phenotype; IDA direct assay; IEP expression pattern; IMP mutant phenotype; ISO sequence orthology

A colorectal cancer that is located in the colon.

Genes annotated directly (174):
- SRSF1: IEP PMID:17310252
- RNASET2: ISO PMID:32197460
- MIR126: IEP PMID:18663744 | disease progression, ISO PMID:28211508
- PIK3R5: IDA PMID:15123805
- DYNC1H1: IAGP from ClinVar PMID:28492532
- MIR136: IEP PMID:28710032 | disease progression, IEP PMID:29339925
- ACVR2A: IAGP PMID:14988818
- VEGFA: ISO PMID:21268133
- MC4R: IAGP from ClinVar PMID:18559663
- KDM5C: IEP PMID:33042830
- POLD1: IAGP from ClinVar; IAGP from ClinVar PMID:28492532
- CYSLTR1: ISO PMID:28410235
- LAMA4: IAGP from ClinVar PMID:17576681
- RAD52: susceptibility, IAGP PMID:26735576
- TGFBR2: IAGP PMID:14988818
- MKI67: treatment, ISO PMID:33360052
- BCL2 (BCL2 apoptosis regulator): treatment, ISO PMID:21214291
- PTPN13: treatment, IMP PMID:29899829
- AURKA: IAGP from ClinVar PMID:25741868
- PTPRT: ISO PMID:20133777 | exacerbates, ISO PMID:27447856
- BLM: IAGP from ClinVar PMID:17576681
- PMS2: IAGP from ClinVar PMID:17576681; IAGP from ClinVar PMID:21376568
- TGFB1: treatment, ISO PMID:33360052
- IL33: treatment, ISO PMID:31407335
- IL32: disease progression, IEP PMID:26824417
- CHAF1A: IMP PMID:24845563 | disease progression, IEP PMID:24845563
- LIF: ameliorates, IEP PMID:29899555
- MIR196B: disease progression, IEP PMID:28211508
- MAPK1: treatment, ISO PMID:19876598
- HS3ST2 (heparan sulfate-glucosamine 3-sulfotransferase 2): IDA PMID:12527896
- IL10: IAGP PMID:27468578
- NANOG: treatment, ISO PMID:22641368
- SRC: IAGP from ClinVar | disease progression, IAGP PMID:9988270; IEP PMID:7678609
- BMPR1A: IAGP from ClinVar PMID:26845104
- CYP2E1: treatment, ISO PMID:30720227
- MSH6: IAGP from ClinVar PMID:10537275; IAGP from ClinVar PMID:14974087; IAGP from ClinVar PMID:17531815; 4 more
- MIR143 (microRNA 143): disease progression, IEP PMID:32104069
- ATR: IAGP from ClinVar PMID:25741868 | disease progression, IAGP PMID:17879369
- ACTR1A: IEP PMID:26422100
- MORC2: IAGP from ClinVar PMID:25741868
- CCL2: ISO PMID:21268133
- MYCBP2: disease progression, IEP PMID:30318507
- MIR200B: IEP PMID:28211508
- PIK3R2: IEP PMID:18663744
- MIR21: IEP PMID:32104069 | disease progression, IEP PMID:27798874
- BRD4: IDA PMID:22120039
- RPS6KB1 (ribosomal protein S6 kinase B1): treatment, ISO PMID:33360052
- SMO: IEP PMID:23098507
- ACER3: severity, ISO PMID:26938296
- LGALS3: treatment, ISO PMID:28032729
- APC: IAGP from ClinVar PMID:10713886; IAGP from ClinVar PMID:1316610; IAGP from ClinVar PMID:18844223; 2 more
- MIR145: IEP PMID:32104069
- TFF3: ISO PMID:17847023
- MIR148A: disease progression, IEP PMID:28211508
- PLK4: IEP PMID:26439168
- AXIN1: treatment, ISO PMID:28032729
- TNXB: IAGP from ClinVar
- SMAD4: IAGP from ClinVar PMID:26845104 | severity, IEP PMID:31932471 | treatment, ISO PMID:33360052
- SLC7A5 (solute carrier family 7 member 5): treatment, IMP PMID:19900191
- UBR5 (ubiquitin protein ligase E3 component n-recognin 5): exacerbates, IEP PMID:29441938
- IKBKB: ISO PMID:20143392
- FGFR4: treatment, IEP PMID:17599042
- EFTUD2 (elongation factor Tu GTP binding domain containing 2): ameliorates, ISO PMID:31278373
- MMP3: treatment, ISO PMID:20043115
- AZGP1: severity, IEP PMID:25561225
- STK11: IAGP from ClinVar PMID:25741868
- JAK2: treatment, ISO PMID:33360052
- KDM3A: severity, IMP PMID:19858293
- FBN2: IAGP from ClinVar PMID:28492532
- MTOR: treatment, ISO PMID:33360052
- LALBA (lactalbumin alpha): onset, ISO PMID:25036966
- BRCA2 (BRCA2 DNA repair associated): IAGP from ClinVar PMID:11802209; IAGP from ClinVar PMID:22711857
- TLE5: IEP PMID:33754069
- CD274: treatment, ISO PMID:28424330
- CCND2: ISO PMID:15059925
- APAF1 (apoptotic peptidase activating factor 1): treatment, ISO PMID:22369161
- PLOD3: IAGP from ClinVar PMID:28492532
- MYD88: ameliorates, ISO PMID:23184679
- CRP: ISO PMID:23008118
- MCL1: ameliorates, IEP PMID:29899555
- REG1A: ISO PMID:2332435
- ALDH18A1: IAGP from ClinVar PMID:28492532
- GREM1: IAGP from ClinVar PMID:26845104
- JUNB: IEP PMID:11751871
- CCL3 (C-C motif chemokine ligand 3): ISO PMID:21268133
- RYR1: IAGP from ClinVar PMID:25741868
- AKT3: treatment, IDA PMID:20811704
- SMAD2: treatment, ISO PMID:33360052
- CRIPTO: treatment, IDA PMID:15173016
- CAPN3: IAGP from ClinVar PMID:15221789
- MIR193A: ameliorates, IMP PMID:28211508 | exacerbates, IEP PMID:30575330
- NELFCD: IEP PMID:40302325
- NF1: IEP PMID:15840687
- HTRA1: disease progression, IAGP PMID:32218415
- PTGIS: exacerbates, ISO PMID:26611322
- WNT5A: treatment, ISO PMID:28032729
- BRCA1: disease progression, IEP PMID:33583275 | susceptibility, IAGP PMID:7907678
- AKT1: IMP PMID:31932471 | severity, IEP PMID:31932471 | treatment, ISO PMID:33360052
- TP53: IAGP from ClinVar PMID:10629033
- MIR196A1 (microRNA 196a-1): disease progression, IEP PMID:28211508
- SCN11A (sodium voltage-gated channel alpha subunit 11): IAGP from ClinVar PMID:28492532
- MAP2K7 (mitogen-activated protein kinase kinase 7): HEP PMID:32601196
- MIR22: disease progression, IEP PMID:28211508
- MUC2: ISO PMID:17847023; ISO PMID:20459814
- CALR: ameliorates, IEP PMID:20480531; ISO PMID:17187072 | treatment, IMP PMID:19256344; ISO PMID:19881547; ISO PMID:29573475
- PRKAA1: IAGP PMID:20622004
- MAPK14: susceptibility, IAGP PMID:23027623; IAGP PMID:23859041
- CHUK: IEP PMID:16774932
- PPARG: IAGP PMID:10394368
- NEAT1: ameliorates, IMP PMID:30575330
- HSP90AA1: IEP PMID:16774932
- COL6A3: IEP PMID:32245981
- MSH2: IAGP from ClinVar; IAGP from ClinVar PMID:12362047; IAGP from ClinVar PMID:15849733; 3 more | disease progression, IAGP PMID:29715107; IEP PMID:28411881
- TNFAIP3: IEP PMID:24099634; IEP PMID:27991929 | treatment, ISO PMID:27991929
- CDKN2A: IAGP from ClinVar PMID:10070944
- CCNG2 (cyclin G2): IEP PMID:27982046
- NQO1 (NAD(P)H quinone dehydrogenase 1): ISO PMID:19424637
- HNF1A-AS1: exacerbates, IEP PMID:32325080
- IL7R: disease progression, IAGP PMID:29755661
- ESR2: ISO PMID:19141699
- ACTN2: IAGP from ClinVar PMID:24033266
- NR5A2: IEP PMID:28710032
- AXIN2 (axin 2): IAGP from ClinVar PMID:15042511
- CSNK1E: IEP PMID:33754069
- CSNK1D: IEP PMID:33754069
- PTGER3: ISO PMID:15247185
- BAD: treatment, ISO PMID:21214291
- ATG101: disease progression, IEP PMID:34315829
- SLCO1B3: disease progression, IEP PMID:25625007
- MIR30B: disease progression, IEP PMID:28211508
- CPT2 (carnitine palmitoyltransferase 2): IAGP from ClinVar PMID:10090476
- MLH1: IAGP from ClinVar PMID:08808596; IAGP from ClinVar PMID:14871975; IAGP from ClinVar PMID:15300854; 4 more | disease progression, IEP PMID:28411881
- LCN2: treatment, ISO PMID:20043115
- APOBEC1: ISO PMID:12020819
- MUTYH: IAGP from ClinVar PMID:15236166; IAGP from ClinVar PMID:15761860; IAGP from ClinVar PMID:16557584
- ADA: IEP PMID:15820509 | susceptibility, IAGP PMID:20590444
- TGFB3: disease progression, IEP PMID:18360718
- CASP3: IEP PMID:23979166 | disease progression, IDA PMID:17805550
- GSK3B: treatment, ISO PMID:22561258
- RHO: IAGP from ClinVar
- CASP7: disease progression, IDA PMID:23979166
- BIRC3 (baculoviral IAP repeat containing 3): disease progression, IEP PMID:22751125
- GPX3: disease progression, ISO PMID:23221387
- CACNB2: IAGP from ClinVar
- MAP2K3: IEP PMID:24233520
- TNFRSF10A: disease progression, ISO PMID:20428773
- RNF43: disease progression, IEP PMID:26350900
- TBK1: IAGP from ClinVar PMID:25700176
- ATM: IAGP from ClinVar; IAGP from ClinVar PMID:25741868
- MIR10A: disease progression, IEP PMID:28211508
- POLE: IAGP from ClinVar PMID:25741868; IAGP from ClinVar PMID:26467025; IAGP from ClinVar PMID:27701467
- NCOA6 (nuclear receptor coactivator 6): IAGP PMID:10567404
- PLCG1: treatment, ISO PMID:7812955
- CYP24A1: IEP PMID:16180015 | susceptibility, IAGP PMID:19706847; IAGP PMID:28811712; IAGP PMID:31740231
- STAT3: ameliorates, IEP PMID:29899555 | treatment, ISO PMID:33360052
- EZH2: disease progression, IEP PMID:19773751
- MIR151A: disease progression, IEP PMID:28211508
- MT-ND1: IAGP from ClinVar PMID:25741868
- MTUS1: IEP PMID:19956880
- CHEK2: IAGP from ClinVar PMID:10617473
- GPX4: disease progression, IEP PMID:21868509
- MIR155: IEP PMID:26744471; IEP PMID:29552117 | treatment, ISO PMID:29552117
- SOCS1: ameliorates, ISO PMID:19469017
- CHKA: ISO PMID:10622531
- GPX1: IEP PMID:21868509 | treatment, ISO PMID:28045589
- PTEN: IAGP from ClinVar PMID:26845104; IEP PMID:21806946
- CDH1: IAGP from ClinVar; IAGP from ClinVar PMID:25741868
- PALB2: IAGP from ClinVar PMID:21409391; IAGP from ClinVar PMID:25741868
- MRE11: susceptibility, IAGP PMID:26735576
- LRP1B: IMP PMID:28408316
- RICTOR: IEP PMID:24244675; IMP PMID:20226010 | severity, IEP PMID:31932471
- ARID1A: treatment, IMP PMID:26069190
- GPX2: treatment, ISO PMID:28045589
- BIK: treatment, IMP PMID:17636408

Shown not to apply (2):
- MSH2 : no association, IAGP PMID:29715107
- IL10 : no association, IAGP PMID:27468578

Identifier: DOID:219
Synonyms: cancer of colon; cancer of the colon; Colon Cancers; colonic cancer; colonic cancers; malignant tumor of colon
Parent terms: is a Colonic Neoplasms; is a colorectal cancer
Child terms with annotated genes: descending colon cancer (1); sigmoid colon cancer (1); colon carcinoma (3206); ascending colon cancer (3)
